Structure: LN Pdf neuron
Species: Drosophila melanogaster
Database: Alliance of Genome Resources curated wild-type expression
Description: Lateral period-expressing neuron (LN) of the adult brain that also expresses Pigment-dispersing factor (Helfrich-Forster, 1997). These neurons also express cryptochrome and Rhodopsin 7, which allow them to respond to high frequency (blue) visible light (Ni et al., 2017).
Identifier: FBbt:00003762
Synonyms: PDFMe; pigment-dispersing hormone-immunoreactive neuron close to medulla
Parent terms: is a LN period neuron; is a light-sensitive neuron; is a neurosecretory cell of adult brain; is a adult sensory neuron; is a adult Pdf neuron
Child terms with annotated genes: l-LNv neuron (32); s-LNv Pdf neuron (15)

Genes expressed here (2):
- cry (cryptochrome): (adult stage, in situ reporter) PMID:17099895
- Pdf (Pigment-dispersing factor): (adult stage, in situ reporter) PMID:29424420; (adult stage, in situ reporter) PMID:17099895; 2 more

Further genes annotated to more specific terms (35):
sNPF, for, cwo, slgA, CG1275, Tdc2, Hr51, Slob, Wdr82, Pdfr, CG13248, l(2)Mai179, per, Srrm1, crc, Shaw, NPF, nmo, CG7785, Nlg4, TfAP-2, Atx2, CCHa1-R, Clk, Phm,
Pura, tim, mael, dimm, vri, dsx, FMRFa, Rh7, Rdl, Bx
